Organism: Drosophila melanogaster
Source: FlyBase gene groups

Members (8):
- Sgs5bis (Sgs5bis)
- Sgs5 (Salivary gland secretion 5)
- Sgs3 (Salivary gland secretion 3)
- Eig71Ee (Ecdysone-induced gene 71Ee)
- Sgs4 (Salivary gland secretion 4)
- Sgs1 (Salivary gland secretion 1)
- Sgs8 (Salivary gland secretion 8)
- Sgs7 (Salivary gland secretion 7)

Gene group: Glue proteins (GLUE)
Identifier: FBgg0001189
